URY
Caenorhabditis elegans, WormBase anatomy annotations

Neuron class of four neurons with cell bodies situated anterior to the nerve ring. presynaptic in ring, non-ciliated endings in head, associated with OLQ in embryo

Identifier: WBbt:0005346
Parent terms: is a sensory neuron; is a nerve ring neuron
Child terms with annotated genes: URYVR (43); URYVL (43); URYDR (43); URYDL (230)

Genes expressed here: enriched, WBPaper00061651 (66):
- acp-6 (Histidine phosphatase family protein)
- AH9.6 (uncharacterized protein)
- arrd-16 (Arrestin C-terminal-like domain-containing protein)
- atp-6
- C01G5.25 (uncharacterized protein)
- C08G9.1 (Activin_recp domain-containing protein)
- C45G9.11 (uncharacterized protein)
- C50C3.5 (putative calcium-binding protein C50C3.5)
- C56G2.4 (uncharacterized protein)
- ceh-32 (Homeobox protein ceh-32)
- ctc-1
- ctc-3
- cutl-17 (PAN domain protein)
- CYTB (cytochrome b)
- dhrr-1 (G_PROTEIN_RECEP_F2_4 domain-containing protein)
- eat-4 (Major facilitator superfamily (MFS) profile domain-containing protein;putative vesicular glutamate transporter eat-4)
- F35F11.3 (pseudo)
- F44E5.4 (Heat shock protein 70)
- F44E5.5 (Heat shock protein 70)
- fip-2 (Fungus-Induced Protein)
- flp-15 (FMRF-Like Peptide)
- flp-32 (FMRF-Like Peptide)
- flp-5 (GAKFIRF-amide)
- gbb-2 (Gamma-aminobutyric acid type B receptor subunit 2)
- glr-4 (GLutamate Receptor family (AMPA))
- gst-5 (glutathione transferase;putative glutathione S-transferase 5)
- his-37 (Histone H4)
- hsd-2 (3-beta hydroxysteroid dehydrogenase/isomerase domain-containing protein)
- K02F2.5 (Conserved secreted protein)
- lec-3 (32 kDa beta-galactoside-binding lectin lec-3;Galectin;gaLECtin)
- lgc-38 (Gamma-aminobutyric acid receptor subunit beta)
- lim-7 (LIM/homeobox protein lim-7)
- lim-9 (LIM domain protein;LIM zinc-binding domain-containing protein;Protein espinas)
- linc-11 (ncRNA)
- lntl-1 (LIN-24 (Twenty-four) Like)
- M01H9.4 (Mediator of RNA polymerase II transcription subunit 7)
- marc-4 (RING-CH-type domain-containing protein)
- ND1 (NADH dehydrogenase subunit 1)
- ND6 (NADH dehydrogenase subunit 6)
- nlp-40 (Peptide P4)
- nlp-43 (Neuropeptide-Like Protein)
- nlp-52 (Neuropeptide-Like Protein)
- nlp-66 (Neuropeptide-Like Protein)
- nlp-8 (SFDRMGGTEFGLM)
- nssp-77 (Neuropeptide-Like Protein)
- nssp-82 (Neuropeptide-Like Protein)
- pgal-1 (putative peptidyl-alpha-hydroxyglycine alpha-amidating lyase pgal-1)
- ptp-3 (Tyrosine-protein phosphatase Lar-like;protein-tyrosine-phosphatase)
- rol-6 (Cuticle collagen rol-6)
- snet-1 (Protein snet-1)
- spi-2 (TIL domain-containing protein)
- T01C1.4 (Ovule protein)
- T05C12.11 (uncharacterized protein)
- T08G11.3 (uncharacterized protein)
- tbc-8 (Rab GTPase-activating protein tbc-8)
- tiam-1 (DH domain-containing protein)
- tpan-1 (Antitoxin)
- twk-13 (Potassium channel domain-containing protein)
- twk-9 (Potassium channel domain-containing protein;TWiK family of potassium channels protein 9)
- twnk-1 (SF4 helicase domain-containing protein)
- unc-86 (Transcription factor unc-86)
- vab-3 (Paired box protein 6 homolog)
- Y53F4B.45 (ncRNA)
- ZC449.4 (Ac108)
- zig-8 (Zwei Ig domain protein zig-8)
- ZK512.7 (uncharacterized protein)

Further genes annotated to more specific terms (194):
pdf-1, K10C2.2, ceh-38, K03A11.5, ceh-21, K09E2.2, rig-1, ceh-18, jkk-1, ccb-2, ceh-74, lgc-57, C30A5.16, ceh-100, acc-3, H04M03.12, C45G9.14, C37A5.11, T20B12.12, nsy-7, C01C4.3, C49F8.1, lin-41, C30H6.5, cutl-10,
exc-5, H10D18.6, pbo-1, sri-2, cdh-12, T19D7.5, lgc-39, ser-1, R02E12.12, del-2, sulp-1, F40A3.7, R07B1.11, test-1, ceh-39, tag-180, unc-47, pyr-1, lgc-55, pho-6, C54E4.12, unc-129, tax-2, C50F4.9, ZK742.6,
F46G11.4, Y37E11AL.1, ceh-48, dpf-1, dop-3, clec-89, F13E6.2, cat-6, ocr-2, npr-5, nep-11, srh-15, unc-1, lron-13, flp-8, C05E11.6, oac-50, arcp-1, acc-2, dhc-4, srsx-7, nlp-91, syd-9, arrd-15, F22B7.1,
acr-24, zfh-2, F26F2.3, C26D10.6, gpla-1, W05E10.5, iglr-3, F26F2.5, lgc-40, pho-8, twk-17, srsx-6, gar-2, vab-1, nhr-283, ceh-63, rrf-1, ceh-58, deg-1, C18A11.3, C06E4.2, ceh-89, R04F11.7, acr-5, F26F2.1,
dmsr-5, ceh-88, F16C3.1, F22F7.8, F45E1.5, W10G6.6, T19C3.3, cpin-1, C02F5.10, dmsr-6, nlp-6, rgs-2, K10D6.4, K03H6.5, cal-8, ceh-30, gar-1, C33B4.4, nssp-28, C06E7.2, mapk-15, Y4C6B.4, F45H10.5, egl-5, C07F11.2,
R05G6.10, dpy-19, T19C4.5, R11F4.2, flp-24, H25P06.5, mtcl-1, avr-14, T25F10.3, F34D10.4, F35C8.9, ensh-1, nlp-47, exc-7, snt-2, npr-45, pros-1, B0034.5, npr-27, klu-2, ZK1073.2, R02E12.4, F54F11.1, F31B12.3, Y45G5AM.6,
Y47A7.2, Y51H7BR.8, C17F4.8, Y54G2A.16, T03G11.10, F14B6.2, tol-1, ZK813.4, glt-4, dkf-2, ceh-41, fbxb-72, gtr-1, str-94, str-93, W09G12.9, glr-1, F07H5.7, unc-31, knl-1, glr-5, sto-6, Y12A6A.1, irk-1, lgc-53,
zig-10, bath-37, F46G11.10, ceh-82, Y64G10A.7, npr-32, pdfr-1, gbb-1, lgc-31, M01H9.10, C05G5.5, nssp-13, slc-36.4, kcnl-4, ceh-44, glb-24, unc-103, F32D8.3, dgk-5
